Organism: Homo sapiens
Source: miEAA, GO Annotations indirect mature (part 1 of 2)

microRNAs (1762):
hsa-let-7a-2-3p, hsa-let-7a-3p, hsa-let-7a-5p, hsa-let-7b-3p, hsa-let-7b-5p, hsa-let-7c-3p, hsa-let-7c-5p, hsa-let-7d-5p, hsa-let-7e-5p, hsa-let-7f-1-3p, hsa-let-7f-2-3p, hsa-let-7f-5p, hsa-let-7g-3p, hsa-let-7g-5p, hsa-let-7i-3p, hsa-let-7i-5p, hsa-miR-1-3p, hsa-miR-1-5p, hsa-miR-100-5p, hsa-miR-101-3p, hsa-miR-101-5p, hsa-miR-103a-3p, hsa-miR-103b, hsa-miR-105-5p, hsa-miR-106a-3p,
hsa-miR-106a-5p, hsa-miR-106b-3p, hsa-miR-106b-5p, hsa-miR-107, hsa-miR-10a-3p, hsa-miR-10a-5p, hsa-miR-10b-5p, hsa-miR-1178-3p, hsa-miR-1179, hsa-miR-1180-5p, hsa-miR-1181, hsa-miR-1183, hsa-miR-1184, hsa-miR-1185-1-3p, hsa-miR-1185-2-3p, hsa-miR-1193, hsa-miR-1197, hsa-miR-1199-5p, hsa-miR-1200, hsa-miR-1202, hsa-miR-1205, hsa-miR-1207-5p, hsa-miR-122-3p, hsa-miR-122-5p, hsa-miR-1224-3p,
hsa-miR-1224-5p, hsa-miR-1225-3p, hsa-miR-1225-5p, hsa-miR-1226-3p, hsa-miR-1226-5p, hsa-miR-1227-3p, hsa-miR-1228-3p, hsa-miR-1229-3p, hsa-miR-1229-5p, hsa-miR-122b-5p, hsa-miR-1233-3p, hsa-miR-1233-5p, hsa-miR-1234-3p, hsa-miR-1236-3p, hsa-miR-1236-5p, hsa-miR-1237-3p, hsa-miR-1237-5p, hsa-miR-1238-3p, hsa-miR-1238-5p, hsa-miR-124-3p, hsa-miR-124-5p, hsa-miR-1244, hsa-miR-1245a, hsa-miR-1245b-3p, hsa-miR-1246,
hsa-miR-1247-3p, hsa-miR-1248, hsa-miR-1249-5p, hsa-miR-1251-5p, hsa-miR-1252-3p, hsa-miR-1252-5p, hsa-miR-1253, hsa-miR-1255a, hsa-miR-1255b-5p, hsa-miR-1256, hsa-miR-1258, hsa-miR-125a-3p, hsa-miR-125a-5p, hsa-miR-125b-1-3p, hsa-miR-125b-2-3p, hsa-miR-125b-5p, hsa-miR-126-3p, hsa-miR-126-5p, hsa-miR-1260b, hsa-miR-1262, hsa-miR-1264, hsa-miR-1268a, hsa-miR-1268b, hsa-miR-127-5p, hsa-miR-1270,
hsa-miR-1271-3p, hsa-miR-1273h-5p, hsa-miR-1275, hsa-miR-1276, hsa-miR-1277-5p, hsa-miR-128-3p, hsa-miR-1281, hsa-miR-1283, hsa-miR-1285-3p, hsa-miR-1285-5p, hsa-miR-1286, hsa-miR-1287-3p, hsa-miR-1287-5p, hsa-miR-1288-5p, hsa-miR-1289, hsa-miR-129-1-3p, hsa-miR-129-2-3p, hsa-miR-129-5p, hsa-miR-1292-3p, hsa-miR-1292-5p, hsa-miR-1295b-3p, hsa-miR-1296-3p, hsa-miR-1297, hsa-miR-1298-3p, hsa-miR-1298-5p,
hsa-miR-1299, hsa-miR-1301-3p, hsa-miR-1302, hsa-miR-1303, hsa-miR-1304-3p, hsa-miR-1304-5p, hsa-miR-1305, hsa-miR-1306-3p, hsa-miR-1306-5p, hsa-miR-1307-3p, hsa-miR-130a-3p, hsa-miR-130b-3p, hsa-miR-130b-5p, hsa-miR-132-3p, hsa-miR-132-5p, hsa-miR-1321, hsa-miR-1322, hsa-miR-1323, hsa-miR-1324, hsa-miR-133a-3p, hsa-miR-133a-5p, hsa-miR-133b, hsa-miR-134-5p, hsa-miR-1343-3p, hsa-miR-1343-5p,
hsa-miR-135a-3p, hsa-miR-135a-5p, hsa-miR-135b-5p, hsa-miR-136-5p, hsa-miR-137-3p, hsa-miR-138-1-3p, hsa-miR-138-2-3p, hsa-miR-138-5p, hsa-miR-139-3p, hsa-miR-139-5p, hsa-miR-140-3p, hsa-miR-140-5p, hsa-miR-141-3p, hsa-miR-141-5p, hsa-miR-142-3p, hsa-miR-142-5p, hsa-miR-143-3p, hsa-miR-143-5p, hsa-miR-144-3p, hsa-miR-145-3p, hsa-miR-145-5p, hsa-miR-1468-3p, hsa-miR-146a-3p, hsa-miR-146a-5p, hsa-miR-1470,
hsa-miR-147a, hsa-miR-148a-3p, hsa-miR-148b-3p, hsa-miR-148b-5p, hsa-miR-149-3p, hsa-miR-149-5p, hsa-miR-150-3p, hsa-miR-150-5p, hsa-miR-151a-3p, hsa-miR-151a-5p, hsa-miR-152-3p, hsa-miR-153-3p, hsa-miR-153-5p, hsa-miR-1538, hsa-miR-154-5p, hsa-miR-155-3p, hsa-miR-155-5p, hsa-miR-1587, hsa-miR-15a-5p, hsa-miR-15b-5p, hsa-miR-16-1-3p, hsa-miR-16-2-3p, hsa-miR-16-5p, hsa-miR-17-3p, hsa-miR-17-5p,
hsa-miR-181a-2-3p, hsa-miR-181a-5p, hsa-miR-181b-5p, hsa-miR-181c-5p, hsa-miR-181d-5p, hsa-miR-182-5p, hsa-miR-1825, hsa-miR-1827, hsa-miR-183-3p, hsa-miR-183-5p, hsa-miR-184, hsa-miR-185-5p, hsa-miR-186-3p, hsa-miR-186-5p, hsa-miR-187-3p, hsa-miR-187-5p, hsa-miR-188-3p, hsa-miR-18a-3p, hsa-miR-18a-5p, hsa-miR-18b-5p, hsa-miR-1908-3p, hsa-miR-1908-5p, hsa-miR-1909-3p, hsa-miR-190a-3p, hsa-miR-191-3p,
hsa-miR-1910-3p, hsa-miR-1910-5p, hsa-miR-1911-3p, hsa-miR-1913, hsa-miR-1914-3p, hsa-miR-1914-5p, hsa-miR-1915-3p, hsa-miR-192-5p, hsa-miR-193a-3p, hsa-miR-193a-5p, hsa-miR-193b-3p, hsa-miR-193b-5p, hsa-miR-194-3p, hsa-miR-194-5p, hsa-miR-195-3p, hsa-miR-195-5p, hsa-miR-196a-3p, hsa-miR-196a-5p, hsa-miR-196b-5p, hsa-miR-197-3p, hsa-miR-197-5p, hsa-miR-1972, hsa-miR-1976, hsa-miR-198, hsa-miR-199a-3p,
hsa-miR-199a-5p, hsa-miR-199b-3p, hsa-miR-199b-5p, hsa-miR-19a-3p, hsa-miR-19a-5p, hsa-miR-19b-1-5p, hsa-miR-19b-2-5p, hsa-miR-19b-3p, hsa-miR-200a-3p, hsa-miR-200a-5p, hsa-miR-200b-3p, hsa-miR-200b-5p, hsa-miR-200c-3p, hsa-miR-200c-5p, hsa-miR-202-3p, hsa-miR-203a-3p, hsa-miR-203a-5p, hsa-miR-203b-3p, hsa-miR-203b-5p, hsa-miR-204-3p, hsa-miR-204-5p, hsa-miR-205-3p, hsa-miR-205-5p, hsa-miR-2052, hsa-miR-206,
hsa-miR-208a-3p, hsa-miR-208a-5p, hsa-miR-208b-5p, hsa-miR-20a-3p, hsa-miR-20a-5p, hsa-miR-20b-5p, hsa-miR-21-3p, hsa-miR-21-5p, hsa-miR-210-3p, hsa-miR-210-5p, hsa-miR-211-3p, hsa-miR-211-5p, hsa-miR-2110, hsa-miR-2113, hsa-miR-2114-3p, hsa-miR-2115-3p, hsa-miR-2115-5p, hsa-miR-2116-3p, hsa-miR-212-5p, hsa-miR-214-3p, hsa-miR-214-5p, hsa-miR-215-3p, hsa-miR-215-5p, hsa-miR-216a-3p, hsa-miR-216a-5p,
hsa-miR-216b-3p, hsa-miR-216b-5p, hsa-miR-217-5p, hsa-miR-218-1-3p, hsa-miR-218-5p, hsa-miR-219a-1-3p, hsa-miR-219a-5p, hsa-miR-219b-3p, hsa-miR-22-3p, hsa-miR-221-3p, hsa-miR-221-5p, hsa-miR-222-3p, hsa-miR-222-5p, hsa-miR-223-3p, hsa-miR-223-5p, hsa-miR-224-3p, hsa-miR-224-5p, hsa-miR-2276-3p, hsa-miR-2276-5p, hsa-miR-2278, hsa-miR-2355-5p, hsa-miR-23a-3p, hsa-miR-23a-5p, hsa-miR-23b-3p, hsa-miR-23b-5p,
hsa-miR-24-1-5p, hsa-miR-24-3p, hsa-miR-2467-3p, hsa-miR-2467-5p, hsa-miR-25-3p, hsa-miR-25-5p, hsa-miR-2681-5p, hsa-miR-2682-5p, hsa-miR-26a-1-3p, hsa-miR-26a-5p, hsa-miR-26b-5p, hsa-miR-27a-3p, hsa-miR-27a-5p, hsa-miR-27b-3p, hsa-miR-28-3p, hsa-miR-28-5p, hsa-miR-296-3p, hsa-miR-296-5p, hsa-miR-297, hsa-miR-298, hsa-miR-299-5p, hsa-miR-29a-3p, hsa-miR-29a-5p, hsa-miR-29b-1-5p, hsa-miR-29b-2-5p,
hsa-miR-29b-3p, hsa-miR-29c-3p, hsa-miR-29c-5p, hsa-miR-300, hsa-miR-301a-3p, hsa-miR-301b-3p, hsa-miR-302a-3p, hsa-miR-302a-5p, hsa-miR-302b-3p, hsa-miR-302b-5p, hsa-miR-302c-3p, hsa-miR-302c-5p, hsa-miR-302d-3p, hsa-miR-302d-5p, hsa-miR-302e, hsa-miR-302f, hsa-miR-3064-3p, hsa-miR-3064-5p, hsa-miR-3065-3p, hsa-miR-3065-5p, hsa-miR-3074-3p, hsa-miR-3074-5p, hsa-miR-30a-3p, hsa-miR-30a-5p, hsa-miR-30b-3p,
hsa-miR-30b-5p, hsa-miR-30c-1-3p, hsa-miR-30c-2-3p, hsa-miR-30c-5p, hsa-miR-30d-3p, hsa-miR-30d-5p, hsa-miR-30e-3p, hsa-miR-30e-5p, hsa-miR-31-3p, hsa-miR-31-5p, hsa-miR-3115, hsa-miR-3116, hsa-miR-3117-3p, hsa-miR-3118, hsa-miR-3121-3p, hsa-miR-3121-5p, hsa-miR-3122, hsa-miR-3123, hsa-miR-3124-3p, hsa-miR-3126-3p, hsa-miR-3127-3p, hsa-miR-3128, hsa-miR-3129-5p, hsa-miR-3130-3p, hsa-miR-3130-5p,
hsa-miR-3132, hsa-miR-3133, hsa-miR-3134, hsa-miR-3135a, hsa-miR-3135b, hsa-miR-3136-5p, hsa-miR-3139, hsa-miR-3140-3p, hsa-miR-3140-5p, hsa-miR-3141, hsa-miR-3143, hsa-miR-3144-3p, hsa-miR-3144-5p, hsa-miR-3145-5p, hsa-miR-3148, hsa-miR-3149, hsa-miR-3150a-3p, hsa-miR-3150b-3p, hsa-miR-3151-3p, hsa-miR-3151-5p, hsa-miR-3152-3p, hsa-miR-3152-5p, hsa-miR-3153, hsa-miR-3154, hsa-miR-3156-3p,
hsa-miR-3157-5p, hsa-miR-3158-5p, hsa-miR-3159, hsa-miR-3160-3p, hsa-miR-3160-5p, hsa-miR-3162-3p, hsa-miR-3163, hsa-miR-3164, hsa-miR-3165, hsa-miR-3169, hsa-miR-3170, hsa-miR-3173-3p, hsa-miR-3174, hsa-miR-3175, hsa-miR-3177-5p, hsa-miR-3178, hsa-miR-3179, hsa-miR-3180, hsa-miR-3180-3p, hsa-miR-3180-5p, hsa-miR-3182, hsa-miR-3183, hsa-miR-3184-3p, hsa-miR-3184-5p, hsa-miR-3185,
hsa-miR-3187-5p, hsa-miR-3188, hsa-miR-3189-3p, hsa-miR-3189-5p, hsa-miR-3190-5p, hsa-miR-3191-3p, hsa-miR-3191-5p, hsa-miR-3192-3p, hsa-miR-3192-5p, hsa-miR-3196, hsa-miR-3198, hsa-miR-3199, hsa-miR-32-3p, hsa-miR-32-5p, hsa-miR-3201, hsa-miR-320a-3p, hsa-miR-320b, hsa-miR-320c, hsa-miR-320d, hsa-miR-320e, hsa-miR-323a-3p, hsa-miR-323b-3p, hsa-miR-324-3p, hsa-miR-324-5p, hsa-miR-325,
hsa-miR-326, hsa-miR-328-3p, hsa-miR-328-5p, hsa-miR-329-3p, hsa-miR-329-5p, hsa-miR-330-3p, hsa-miR-330-5p, hsa-miR-331-3p, hsa-miR-331-5p, hsa-miR-335-3p, hsa-miR-335-5p, hsa-miR-337-3p, hsa-miR-338-3p, hsa-miR-338-5p, hsa-miR-339-5p, hsa-miR-33a-3p, hsa-miR-33a-5p, hsa-miR-33b-3p, hsa-miR-33b-5p, hsa-miR-340-3p, hsa-miR-340-5p, hsa-miR-342-3p, hsa-miR-342-5p, hsa-miR-345-3p, hsa-miR-346,
hsa-miR-34a-3p, hsa-miR-34a-5p, hsa-miR-34b-3p, hsa-miR-34b-5p, hsa-miR-34c-3p, hsa-miR-34c-5p, hsa-miR-3529-3p, hsa-miR-3529-5p, hsa-miR-3606-3p, hsa-miR-3609, hsa-miR-361-3p, hsa-miR-361-5p, hsa-miR-3612, hsa-miR-3613-3p, hsa-miR-3614-3p, hsa-miR-3616-3p, hsa-miR-3617-5p, hsa-miR-3618, hsa-miR-3619-3p, hsa-miR-3619-5p, hsa-miR-362-3p, hsa-miR-3620-3p, hsa-miR-3620-5p, hsa-miR-3622a-3p, hsa-miR-3622b-3p,
hsa-miR-3622b-5p, hsa-miR-363-3p, hsa-miR-363-5p, hsa-miR-3646, hsa-miR-3652, hsa-miR-3657, hsa-miR-3658, hsa-miR-365a-3p, hsa-miR-365a-5p, hsa-miR-365b-5p, hsa-miR-3660, hsa-miR-3662, hsa-miR-3663-3p, hsa-miR-3663-5p, hsa-miR-3664-3p, hsa-miR-3664-5p, hsa-miR-3665, hsa-miR-3666, hsa-miR-3667-3p, hsa-miR-3667-5p, hsa-miR-3668, hsa-miR-367-3p, hsa-miR-3670, hsa-miR-3671, hsa-miR-3675-5p,
hsa-miR-3677-5p, hsa-miR-3678-3p, hsa-miR-3679-3p, hsa-miR-3680-3p, hsa-miR-3680-5p, hsa-miR-3681-3p, hsa-miR-3685, hsa-miR-3688-3p, hsa-miR-3688-5p, hsa-miR-3689a-3p, hsa-miR-3689b-3p, hsa-miR-3689c, hsa-miR-3689d, hsa-miR-369-3p, hsa-miR-369-5p, hsa-miR-3691-3p, hsa-miR-3691-5p, hsa-miR-3692-3p, hsa-miR-3692-5p, hsa-miR-370-3p, hsa-miR-370-5p, hsa-miR-3714, hsa-miR-371a-3p, hsa-miR-371a-5p, hsa-miR-371b-3p,
hsa-miR-371b-5p, hsa-miR-372-3p, hsa-miR-372-5p, hsa-miR-373-3p, hsa-miR-373-5p, hsa-miR-374a-5p, hsa-miR-374b-5p, hsa-miR-374c-3p, hsa-miR-374c-5p, hsa-miR-375-3p, hsa-miR-376a-5p, hsa-miR-376b-5p, hsa-miR-376c-3p, hsa-miR-376c-5p, hsa-miR-377-3p, hsa-miR-377-5p, hsa-miR-378a-3p, hsa-miR-378a-5p, hsa-miR-378b, hsa-miR-378c, hsa-miR-378d, hsa-miR-378e, hsa-miR-378f, hsa-miR-378g, hsa-miR-378h,
hsa-miR-378i, hsa-miR-378j, hsa-miR-379-5p, hsa-miR-381-3p, hsa-miR-381-5p, hsa-miR-382-3p, hsa-miR-382-5p, hsa-miR-383-3p, hsa-miR-383-5p, hsa-miR-384, hsa-miR-3908, hsa-miR-3909, hsa-miR-3910, hsa-miR-3913-5p, hsa-miR-3919, hsa-miR-3921, hsa-miR-3922-5p, hsa-miR-3923, hsa-miR-3924, hsa-miR-3925-5p, hsa-miR-3926, hsa-miR-3927-3p, hsa-miR-3927-5p, hsa-miR-3929, hsa-miR-3934-3p,
hsa-miR-3934-5p, hsa-miR-3936, hsa-miR-3938, hsa-miR-3941, hsa-miR-3943, hsa-miR-3944-5p, hsa-miR-3972, hsa-miR-3973, hsa-miR-3974, hsa-miR-3975, hsa-miR-3978, hsa-miR-409-3p, hsa-miR-409-5p, hsa-miR-410-3p, hsa-miR-410-5p, hsa-miR-412-3p, hsa-miR-421, hsa-miR-422a, hsa-miR-423-3p, hsa-miR-423-5p, hsa-miR-424-5p, hsa-miR-425-3p, hsa-miR-425-5p, hsa-miR-4251, hsa-miR-4252,
hsa-miR-4255, hsa-miR-4257, hsa-miR-4259, hsa-miR-4260, hsa-miR-4261, hsa-miR-4262, hsa-miR-4263, hsa-miR-4264, hsa-miR-4265, hsa-miR-4266, hsa-miR-4267, hsa-miR-4268, hsa-miR-4269, hsa-miR-4270, hsa-miR-4271, hsa-miR-4275, hsa-miR-4276, hsa-miR-4279, hsa-miR-4282, hsa-miR-4284, hsa-miR-4286, hsa-miR-4287, hsa-miR-4288, hsa-miR-429, hsa-miR-4290,
hsa-miR-4291, hsa-miR-4292, hsa-miR-4294, hsa-miR-4295, hsa-miR-4296, hsa-miR-4298, hsa-miR-4300, hsa-miR-4301, hsa-miR-4302, hsa-miR-4303, hsa-miR-4306, hsa-miR-4307, hsa-miR-4308, hsa-miR-4309, hsa-miR-431-3p, hsa-miR-431-5p, hsa-miR-4310, hsa-miR-4311, hsa-miR-4312, hsa-miR-4318, hsa-miR-4319, hsa-miR-432-5p, hsa-miR-4322, hsa-miR-4323, hsa-miR-4324,
hsa-miR-4326, hsa-miR-4327, hsa-miR-4328, hsa-miR-433-3p, hsa-miR-4418, hsa-miR-4421, hsa-miR-4422, hsa-miR-4424, hsa-miR-4425, hsa-miR-4426, hsa-miR-4428, hsa-miR-4429, hsa-miR-4430, hsa-miR-4432, hsa-miR-4433a-3p, hsa-miR-4433b-3p, hsa-miR-4433b-5p, hsa-miR-4434, hsa-miR-4435, hsa-miR-4436a, hsa-miR-4436b-3p, hsa-miR-4436b-5p, hsa-miR-4438, hsa-miR-4439, hsa-miR-4441,
hsa-miR-4443, hsa-miR-4445-5p, hsa-miR-4446-5p, hsa-miR-4447, hsa-miR-4450, hsa-miR-4451, hsa-miR-4452, hsa-miR-4453, hsa-miR-4457, hsa-miR-4458, hsa-miR-4460, hsa-miR-4463, hsa-miR-4464, hsa-miR-4465, hsa-miR-4468, hsa-miR-4469, hsa-miR-4470, hsa-miR-4471, hsa-miR-4472, hsa-miR-4473, hsa-miR-4474-3p, hsa-miR-4475, hsa-miR-4476, hsa-miR-4477a, hsa-miR-4478,
hsa-miR-448, hsa-miR-4480, hsa-miR-4481, hsa-miR-4482-3p, hsa-miR-4482-5p, hsa-miR-4485-5p, hsa-miR-4486, hsa-miR-4487, hsa-miR-4488, hsa-miR-4492, hsa-miR-4493, hsa-miR-4498, hsa-miR-4499, hsa-miR-449a, hsa-miR-449b-3p, hsa-miR-449b-5p, hsa-miR-449c-5p, hsa-miR-4500, hsa-miR-4505, hsa-miR-4508, hsa-miR-4509, hsa-miR-450a-1-3p, hsa-miR-450a-2-3p, hsa-miR-450b-3p, hsa-miR-450b-5p,
hsa-miR-4510, hsa-miR-4513, hsa-miR-4514, hsa-miR-4516, hsa-miR-4517, hsa-miR-4519, hsa-miR-452-3p, hsa-miR-452-5p, hsa-miR-4520-2-3p, hsa-miR-4520-3p, hsa-miR-4524a-3p, hsa-miR-4524b-3p, hsa-miR-4525, hsa-miR-4526, hsa-miR-4527, hsa-miR-4528, hsa-miR-4529-3p, hsa-miR-4530, hsa-miR-4531, hsa-miR-4533, hsa-miR-4534, hsa-miR-4536-5p, hsa-miR-4537, hsa-miR-4538, hsa-miR-454-3p,
hsa-miR-455-3p, hsa-miR-455-5p, hsa-miR-4632-5p, hsa-miR-4635, hsa-miR-4638-3p, hsa-miR-4638-5p, hsa-miR-4639-3p, hsa-miR-4640-5p, hsa-miR-4641, hsa-miR-4643, hsa-miR-4644, hsa-miR-4645-3p, hsa-miR-4645-5p, hsa-miR-4646-3p, hsa-miR-4647, hsa-miR-4648, hsa-miR-4649-3p, hsa-miR-4650-3p, hsa-miR-4650-5p, hsa-miR-4651, hsa-miR-4652-3p, hsa-miR-4652-5p, hsa-miR-4653-5p, hsa-miR-4654, hsa-miR-4655-5p,
hsa-miR-4656, hsa-miR-4659a-3p, hsa-miR-4659a-5p, hsa-miR-4659b-3p, hsa-miR-4659b-5p, hsa-miR-466, hsa-miR-4660, hsa-miR-4662a-5p, hsa-miR-4662b, hsa-miR-4663, hsa-miR-4664-5p, hsa-miR-4665-5p, hsa-miR-4666a-3p, hsa-miR-4666b, hsa-miR-4667-3p, hsa-miR-4667-5p, hsa-miR-4668-3p, hsa-miR-4668-5p, hsa-miR-4669, hsa-miR-4670-3p, hsa-miR-4671-3p, hsa-miR-4671-5p, hsa-miR-4672, hsa-miR-4673, hsa-miR-4675,
hsa-miR-4676-3p, hsa-miR-4676-5p, hsa-miR-4678, hsa-miR-4680-5p, hsa-miR-4682, hsa-miR-4683, hsa-miR-4684-5p, hsa-miR-4685-3p, hsa-miR-4685-5p, hsa-miR-4686, hsa-miR-4687-3p, hsa-miR-4687-5p, hsa-miR-4688, hsa-miR-4690-3p, hsa-miR-4690-5p, hsa-miR-4691-5p, hsa-miR-4692, hsa-miR-4693-3p, hsa-miR-4693-5p, hsa-miR-4694-3p, hsa-miR-4694-5p, hsa-miR-4695-5p, hsa-miR-4696, hsa-miR-4697-3p, hsa-miR-4697-5p,
hsa-miR-4698, hsa-miR-4699-3p, hsa-miR-4699-5p, hsa-miR-4700-5p, hsa-miR-4701-3p, hsa-miR-4701-5p, hsa-miR-4703-3p, hsa-miR-4704-3p, hsa-miR-4707-3p, hsa-miR-4707-5p, hsa-miR-4708-3p, hsa-miR-4709-3p, hsa-miR-4710, hsa-miR-4712-3p, hsa-miR-4713-5p, hsa-miR-4714-5p, hsa-miR-4715-3p, hsa-miR-4716-3p, hsa-miR-4717-3p, hsa-miR-4717-5p, hsa-miR-4719, hsa-miR-4720-3p, hsa-miR-4721, hsa-miR-4722-3p, hsa-miR-4722-5p

microRNA set: RNA polymerase II-specific DNA-binding transcription factor binding (GO:0061629)
